GO term: phospholipase C-activating tachykinin receptor signaling pathway
Species: Macaca mulatta
Database: Gene Ontology annotations
Description: A phospholipase C-activating receptor G protein-coupled receptor signaling pathway initiated by tachykinin binding to its receptor on the surface of a target cell, and ending with the regulation of a downstream cellular process, e.g. transcription.
Identifier: GO:0007209
Parent terms: is a phospholipase C-activating G protein-coupled receptor signaling pathway; is a tachykinin receptor signaling pathway
Aspect: biological process
Evidence codes: IEA electronic annotation

Genes annotated directly (3):
- GNAQ (G protein subunit alpha q): involved in, IEA
- TACR1 (tachykinin receptor 1): involved in, IEA
- TACR3 (tachykinin receptor 3): involved in, IEA
